autosomal dominant nonsyndromic deafness
Drosophila melanogaster, Alliance of Genome Resources disease annotations

A nonsyndromic deafness characterized by an autosomal dominant inheritance mode.

Identifier: DOID:0050564
Synonyms: autosomal dominant deafness; AUTOSOMAL DOMINANT NONSYNDROMIC HEARING IMPAIRMENT; AUTOSOMAL DOMINANT NONSYNDROMIC HEARING LOSS; AUTOSOMAL DOMINANT NON-SYNDROMIC SENSORINEURAL DEAFNESS TYPE DFNA
Parent terms: is a nonsyndromic deafness; is a autosomal dominant disease; is a sensorineural hearing loss
Child terms with annotated genes: autosomal dominant auditory neuropathy 1 (1); autosomal dominant nonsyndromic deafness 82 (1); autosomal dominant nonsyndromic deafness 84 (2); autosomal dominant nonsyndromic deafness 87 (1); autosomal dominant nonsyndromic deafness 90 (1); autosomal dominant nonsyndromic deafness 83 (1); autosomal dominant nonsyndromic deafness 86 (1); autosomal dominant nonsyndromic deafness 88 (1); autosomal dominant nonsyndromic deafness 89 (1); autosomal dominant nonsyndromic deafness 71 (1); autosomal dominant nonsyndromic deafness 72 (1); autosomal dominant nonsyndromic deafness 34 (1); autosomal dominant nonsyndromic deafness 1 (1); autosomal dominant nonsyndromic deafness 10 (1); autosomal dominant nonsyndromic deafness 11 (1); autosomal dominant nonsyndromic deafness 15 (1); autosomal dominant nonsyndromic deafness 17 (1); autosomal dominant nonsyndromic deafness 20 (7); autosomal dominant nonsyndromic deafness 22 (1); autosomal dominant nonsyndromic deafness 23 (1); autosomal dominant nonsyndromic deafness 25 (3); autosomal dominant nonsyndromic deafness 28 (1); autosomal dominant nonsyndromic deafness 2A (1); autosomal dominant nonsyndromic deafness 36 (1); autosomal dominant nonsyndromic deafness 40 (1); autosomal dominant nonsyndromic deafness 44 (1); autosomal dominant nonsyndromic deafness 4A (1); autosomal dominant nonsyndromic deafness 6 (1); autosomal dominant nonsyndromic deafness 65 (1); autosomal dominant nonsyndromic deafness 66 (1); autosomal dominant nonsyndromic deafness 67 (1); autosomal dominant nonsyndromic deafness 68 (1); autosomal dominant nonsyndromic deafness 7 (1); autosomal dominant nonsyndromic deafness 70 (1); autosomal dominant nonsyndromic deafness 78 (1); autosomal dominant nonsyndromic deafness 79 (7); autosomal dominant nonsyndromic deafness 74 (1); autosomal dominant nonsyndromic deafness 75 (1); autosomal dominant nonsyndromic deafness 76 (1); autosomal dominant nonsyndromic deafness 77 (1); autosomal dominant auditory neuropathy 3 (1)
Evidence codes: IEA electronic annotation

Associated genes (4):
- grh (grainy head): implicated via orthology, IEA based on grhl2b (Dre)
- CG9981 (uncharacterized protein): implicated via orthology, IEA based on ATP11A (Hsa)
- CG4301 (uncharacterized protein): implicated via orthology, IEA based on ATP11A (Hsa)
- Nipped-A (Nipped-A): implicated via orthology, IEA based on trrap (Dre)

Further genes annotated to more specific terms (50):
iav, Act57B, Desat1, CG3860, Pde1c, Tmem43, acj6, Act88F, Desat2, Rbcn-3A, KCNQ, CG9743, sky, so, wfs1, MRP, nan, Ctl2, Ncc69, PMCA, Act79B, VGlut, amos, Act87E, zip,
Act5C, vsg, CG10283, CG8197, Lmx1a, Tmc, CG15531, Arp53D, homer, jar, Fad2, CG4872, futsch, ck, eya, Mcm2, Eph, Fim, ninaC, Act42A, Hpr1, fwd, CG8630, dia, CG9747
